Organism: Homo sapiens
Source: Probes & Drugs

Targets (4):
- HTR2A (5-hydroxytryptamine receptor 2A): biochemical pActivity 6.62
- HTR2B (5-hydroxytryptamine receptor 2B): biochemical pActivity 6.62
- HTR1A (5-hydroxytryptamine receptor 1A): biochemical pActivity 9.31
- HTR2C (5-hydroxytryptamine receptor 2C): biochemical pActivity 6.62

Compound: (-)-NPPCC
